Organism: Aspergillus nidulans FGSC A4
Source: Gene Ontology annotations
Aspect: biological process
Evidence codes: IBA biological aspect of ancestor; IEA electronic annotation

Genes annotated directly (1):
- ANIA_04161 (SOS response-associated peptidase): involved in, IBA; IEA

GO term: protein-DNA covalent cross-linking repair
The removal of covalent cross-link between DNA and a protein.
Identifier: GO:0106300
Synonyms: resolution of protein-DNA covalent cross-linking
Parent terms: is a DNA repair
